# chrX 55451495 55451582

Organism: Homo sapiens
Source: miEAA, miRBase Cluster precursor

microRNAs (2):
- hsa-mir-4536-2
- hsa-mir-4536-1
